# epilepsy, idiopathic generalized, susceptibility to, 11

Organism: Homo sapiens
Source: GenCC gene-disease validity submissions

Genes (1):
- CLCN2 (chloride voltage-gated channel 2): strong (autosomal dominant, Genomics England PanelApp)

Identifier: MONDO:0011875
